Organism: Homo sapiens
Source: Harmonizome dataset DisGeNET Gene-Disease Associations
Set type: disease
Association: gene-disease associations curated from genetic association studies
Measurement: genetic association by data aggregation from genome-wide association and other genetic association studies

Genes (61):
- IKBKG (inhibitor of nuclear factor kappa B kinase regulatory subunit gamma)
- TSC2 (TSC complex subunit 2)
- SLC35D1 (solute carrier family 35 member D1)
- ANTXR2 (ANTXR cell adhesion molecule 2)
- NRAS (NRAS proto-oncogene, GTPase)
- AKT1 (AKT serine/threonine kinase 1)
- RELN (reelin)
- FLT4 (fms related receptor tyrosine kinase 4)
- RIT1 (Ras like without CAAX 1)
- KAT6B (lysine acetyltransferase 6B)
- PTPN11 (protein tyrosine phosphatase non-receptor type 11)
- SOS1 (SOS Ras/Rac guanine nucleotide exchange factor 1)
- BCL2 (BCL2 apoptosis regulator)
- ALG8 (ALG8 alpha-1,3-glucosyltransferase)
- VEGFC (vascular endothelial growth factor C)
- DCHS1 (dachsous cadherin-related 1)
- MAP2K2 (mitogen-activated protein kinase kinase 2)
- MET (MET proto-oncogene, receptor tyrosine kinase)
- VEGFD (vascular endothelial growth factor D)
- SOX18 (SRY-box transcription factor 18)
- NAGA (alpha-N-acetylgalactosaminidase)
- IGH (immunoglobulin heavy locus)
- CCBE1 (collagen and calcium binding EGF domains 1)
- INPPL1 (inositol polyphosphate phosphatase like 1)
- ABCC9 (ATP binding cassette subfamily C member 9)
- PIK3CA (phosphatidylinositol-4,5-bisphosphate 3-kinase catalytic subunit alpha)
- RRAS (RAS related)
- HGF (hepatocyte growth factor)
- GLA (galactosidase alpha)
- PIEZO1 (piezo type mechanosensitive ion channel component 1 (Er blood group))
- EMP2 (epithelial membrane protein 2)
- CDK5 (cyclin dependent kinase 5)
- FOXC2 (forkhead box C2)
- PTEN (phosphatase and tensin homolog)
- SOS2 (SOS Ras/Rho guanine nucleotide exchange factor 2)
- LZTR1 (leucine zipper like post translational regulator 1)
- CDC42 (cell division cycle 42)
- KRAS (KRas proto-oncogene, GTPase)
- PTPN14 (protein tyrosine phosphatase non-receptor type 14)
- TSC1 (TSC complex subunit 1)
- GATA2 (GATA binding protein 2)
- RASA2 (RAS p21 protein activator 2)
- SHANK3 (SH3 and multiple ankyrin repeat domains 3)
- MPI (mannose phosphate isomerase)
- GUSB (glucuronidase beta)
- LBR (lamin B receptor)
- HLA-DRB1 (major histocompatibility complex, class II, DR beta 1)
- LEMD3 (LEM domain containing 3)
- EPHB4 (EPH receptor B4)
- KIF11 (kinesin family member 11)
- FAT4 (FAT atypical cadherin 4)
- ADAMTS3 (ADAM metallopeptidase with thrombospondin type 1 motif 3)
- BRAF (B-Raf proto-oncogene, serine/threonine kinase)
- GJC2 (gap junction protein gamma 2)
- PMM2 (phosphomannomutase 2)
- KIF7 (kinesin family member 7)
- RAF1 (Raf-1 proto-oncogene, serine/threonine kinase)
- MRAS (muscle RAS oncogene homolog)
- A2ML1 (alpha-2-macroglobulin like 1)
- BCL6 (BCL6 transcription repressor)
- MAP2K1 (mitogen-activated protein kinase kinase 1)

Set: Lymphedema
Link: https://www.disgenet.org/browser/0/1/0/C0024236
